Organism: Homo sapiens
Source: Enrichr library lncHUB lncRNA Co-Expression
Set type: genes whose expression correlates most with the named gene across public RNA-seq samples
Resource: https://amp.pharm.mssm.edu/lnchub/

Genes (100):
AIF1 AKNA ARHGAP25 ARHGAP30 ARHGAP9 ARL11 BIN2 BTK C16orf54 C1orf162 CARD8 CCDC200 CD180 CD300LF CD33 CD37 CD48 CD53 CD86 CORO1A CRLF3 CYBB CYTH4 CYTIP DOCK2
DOCK8 DOK3 DPEP2 EVI2B FAM78A FERMT3 FGD2 FLI1 FMNL1 FYB1 GAB3 GAPT GIMAP2 GPR65 GPSM3 GRAPL HCLS1 HCST IKZF1 IL10RA IL12RB1 IL16 INPP5D ITGAL ITGB2
JAK3 KLRG1 LAIR1 LAPTM5 LAT2 LCP1 LCP2 LILRB1 LST1 LYL1 MFNG MILR1 MPEG1 MS4A6A MYO1F NCF4 NCKAP1L NLRC3 NLRC4 P2RY8 PARP15 PARVG PIK3CG PLEK PTPN6
PTPN7 PTPRC RAC2 RASAL3 RCSD1 RGS18 RIPOR2 RNASE6 S1PR4 SAMSN1 SASH3 SCIMP SELPLG SLAMF6 SNX20 SPI1 STK17B TAGAP TIPE2 TMC8 TRAF3IP3 VAV1 WAS WDFY4 WIPF1

Gene set: CARD8-AS1
